Phenotype: resistance to chemicals: decreased (iron dichloride)
Species: Saccharomyces cerevisiae S288C
Database: Saccharomyces Genome Database phenotype annotations
Parent terms: is a resistance to chemicals: decreased

Genes whose perturbation gives this phenotype (3):
- KAP120 (karyopherin KAP120): null, homozygous diploid, systematic mutation set PMID:24360837
- PHO2 (Pho2p): null, heterozygous diploid, systematic mutation set PMID:24360837
- PHO4 (phosphate-sensing transcription factor PHO4): null, heterozygous diploid, systematic mutation set PMID:24360837
